Compound: AMDINOCILLIN
Species: Homo sapiens
Database: Probes & Drugs

Targets (6):
- MRDA: inhibitor
- PBP1B: inhibitor
- PBP2A: inhibitor
- PBP3: inhibitor
- PBPA: inhibitor
- PENA: inhibitor
